lens morphogenesis in camera-type eye
Mus musculus, Gene Ontology annotations

The process in which the anatomical structures of the lens are generated and organized. The lens is a transparent structure in the eye through which light is focused onto the retina. An example of this process is found in Mus musculus.

Identifier: GO:0002089
Synonyms: lens morphogenesis; lens morphogenesis in camera-style eye
Parent terms: is a anatomical structure morphogenesis; part of lens development in camera-type eye; part of camera-type eye morphogenesis
Child terms with annotated genes: lens induction in camera-type eye (7); lens fiber cell morphogenesis (8)
Aspect: biological process
Evidence codes: IBA biological aspect of ancestor; IEA electronic annotation; IMP mutant phenotype; ISO sequence orthology; ISS sequence or structural similarity

Genes annotated directly (17):
- Bcar3 (breast cancer anti-estrogen resistance 3): acts upstream of or within, IMP PMID:19365570
- Cited2 (Cbp/p300-interacting transactivator, with Glu/Asp-rich carboxy-terminal domain, 2): acts upstream of or within, IMP PMID:18653562
- Cryaa (crystallin, alpha A): acts upstream of or within, IMP PMID:16799046; IMP PMID:8812430
- Ctnnb1 (catenin beta 1): acts upstream of or within, IMP PMID:16102745
- Fgfr3 (fibroblast growth factor receptor 3): acts upstream of or within, IMP PMID:11290300
- Lctl (lactase-like): involved in, IMP PMID:29425878
- Meis1 (Meis homeobox 1): acts upstream of or within, IMP PMID:14713950
- Nectin1 (nectin cell adhesion molecule 1): acts upstream of or within, IMP PMID:15728677
- Nectin3 (nectin cell adhesion molecule 3): acts upstream of or within, IMP PMID:15728677
- Pitx3 (paired-like homeodomain transcription factor 3): involved in, IMP PMID:19334279
- Prox1 (prospero homeobox 1): involved in, IMP PMID:10080188
- Shroom2 (shroom family member 2): involved in, ISS PMID:16987870
- Ski (ski proto-oncogene): acts upstream of or within, IMP PMID:17003410
- Sox1 (SRY (sex determining region Y)-box 1): acts upstream of or within, IMP PMID:9512512
- Sox11 (SRY (sex determining region Y)-box 11): involved in, IMP PMID:18423449
- Tdrd7 (tudor domain containing 7): involved in, IMP PMID:21436445; IBA; IEA; ISO
- Tfap2a (transcription factor AP-2, alpha): acts upstream of or within, IMP PMID:18224708; IMP PMID:9918694

Further genes annotated to more specific terms (12):
Hipk2 Abi2 Sox2 Bmp4 Hipk1 Prox2 Epha2 Atf4 Pou2f1 Six3 Tbc1d20 Crygb
